SERPINF1
Homo sapiens, Harmonizome dataset Pathway Commons Protein-Protein Interactions

serpin peptidase inhibitor, clade F (alpha-2 antiplasmin, pigment epithelium derived factor), member 1. The protein encoded by this gene is a member of the serpin family, although it does not display the serine protease inhibitory activity shown by many of the other serpin family members. The encoded protein is secreted and strongly inhibits angiogenesis. In addition, this protein is a neurotrophic factor involved in neuronal differentiation in retinoblastoma cells.[provided by RefSeq, Mar 2011] (NCBI Entrez Gene Database, 5176)

Link: http://www.ncbi.nlm.nih.gov/gene/5176
Set type: interacting protein
Association: protein-protein associations from low-throughput or high-throughput protein-protein interaction data
Measurement: association by data aggregation

Genes (84):
ASS1, GABARAP, TP63, ARAF, AIFM1, NDFIP2, ACTG1, MLH1, TXN2, SELENBP1, CKAP4, MYL6, DES, TPRG1L, NT5C3B, NEDD4L, MYOC, PTGDS, SQSTM1, CAB39L, FLNC, SPTAN1, APRT, VAMP8, TP73,
TRIM23, FCGBP, ELP6, TMSB4X, PMS2, IGKC, MAP2K6, RRBP1, EEF1G, PARVA, FLNB, AGR2, NONO, RPS16, NCF4, COPA, RAPGEFL1, ABHD16A, IL20RA, CTSB, PNPLA2, NDUFS8, ANXA6, SLC25A23, CSNK2A1,
RPS2, PTPRH, CKB, ALDOA, PRKACA, EEF2, PLPP2, STAP2, ACER3, RPS5, EIF2A, NDRG1, PARP12, ACO2, VPS51, FBXO32, MUC2, CLIC1, ANXA2, TAGLN, EXOC3, UBC, HSD17B3, CAPN5, LGALS4,
ACTG2, PTP4A2, DDX47, ABCC3, ZER1, CUTA, RAD23B, GSTP1, SEC61A1
